Organism: Homo sapiens
Source: Enrichr library DisGeNET
Set type: genes associated with a disease
Resource: https://www.disgenet.org

Genes (41):
- ANKRD55 (ankyrin repeat domain 55)
- ATXN2 (ataxin 2)
- BMP4 (bone morphogenetic protein 4)
- CARINH (colitis associated IRF1 antisense regulator of intestinal homeostasis)
- CCL5 (C-C motif chemokine ligand 5)
- CCR3 (C-C motif chemokine receptor 3)
- CD14 (CD14 molecule)
- COG6 (component of oligomeric golgi complex 6)
- CXCL16 (C-X-C motif chemokine ligand 16)
- CXCR6 (C-X-C motif chemokine receptor 6)
- ESR1 (estrogen receptor 1)
- FAS (Fas cell surface death receptor)
- HLA-DQA1 (major histocompatibility complex, class II, DQ alpha 1)
- HLA-DRB1 (major histocompatibility complex, class II, DR beta 1)
- IFNG (interferon gamma)
- IL10 (interleukin 10)
- IL2RA (interleukin 2 receptor subunit alpha)
- IL2RB (interleukin 2 receptor subunit beta)
- IL6 (interleukin 6)
- IL6R (interleukin 6 receptor)
- JAZF1 (JAZF zinc finger 1)
- KIR2DS4 (killer cell immunoglobulin like receptor, two Ig domains and short cytoplasmic tail 4 (gene/pseudogene))
- KSR1 (kinase suppressor of ras 1)
- LINC01104 (long independently transcribed non-coding RNA 1104)
- LNPEP (leucyl and cystinyl aminopeptidase)
- LTBR (lymphotoxin beta receptor)
- NAA25 (N-alpha-acetyltransferase 25, NatB auxiliary subunit)
- POMC (proopiomelanocortin)
- PRR5L (proline rich 5 like)
- PTPN2 (protein tyrosine phosphatase non-receptor type 2)
- RBM45 (RNA binding motif protein 45)
- SELP (selectin P)
- SPP1 (secreted phosphoprotein 1)
- STAT1 (signal transducer and activator of transcription 1)
- STAT4 (signal transducer and activator of transcription 4)
- TIMMDC1 (translocase of inner mitochondrial membrane domain containing 1)
- TNF (tumor necrosis factor)
- TNFAIP3 (TNF alpha induced protein 3)
- TYK2 (tyrosine kinase 2)
- UBE2L3 (ubiquitin conjugating enzyme E2 L3)
- ZFP36L1 (ZFP36 like 1 zinc finger CCCH-type)

Set: Oligoarticular Juvenile Idiopathic Arthritis
